# B.arapaav

Organism: Caenorhabditis elegans
Source: Alliance of Genome Resources curated wild-type expression

post-embryonic cell of pedigree B.arapaav

Genes expressed here (4):
- evl-20 (ADP-ribosylation factor-like protein 2): (Nematoda Life Stage, in situ reporter) PMID:27185172
- egl-1 (Programmed cell death activator egl-1): (Nematoda Life Stage, in situ reporter) PMID:27185172; (Nematoda Life Stage, RNA in situ) PMID:27185172
- ced-3 (Cell death protein 3 subunit p17): (Nematoda Life Stage, RNA in situ) PMID:27185172
- lin-29 (C2H2-type domain-containing protein;Zinc finger transcription factor lin-29): (Nematoda Life Stage, immunohistochemistry) PMID:9986728

Identifier: WBbt:0007064
Parent terms: is a apoptotic cell; is a proctodeal cell
